sputum
Homo sapiens, TISSUES (Jensen lab), knowledge channel; confidence from 1 to 5

Matter ejected from the lungs, bronchi, and trachea, through the mouth.

Identifier: BTO:0001297
Aspect: BrendaTissueOBO

Genes annotated directly (1):
- PI3 (peptidase inhibitor 3): confidence 4, UniProtKB-RC
